formylglycine-generating oxidase activity
Pseudomonas aeruginosa PAO1, Gene Ontology annotations

Catalysis of the reaction: A [sulfatase]-L-cysteine + O2 + 2 a thiol = a [sulfatase]-3-oxo-L-alanine + hydrogen sulfide + a disulfide + H2O.

Identifier: GO:0120147
Parent terms: is a oxidoreductase activity, acting on a sulfur group of donors, oxygen as acceptor
Aspect: molecular function
Evidence codes: IBA biological aspect of ancestor

Genes annotated directly (2):
- PA0071 (hypothetical protein): enables, IBA
- pvdO (pyoverdine biosynthesis protein PvdO): enables, IBA
